# ZBTB49 (zinc finger and BTB domain containing 49)

Organism: Homo sapiens
Source: ChEA3 tissue library, lymphatic
Content: genes co-expressed with the factor in samples of this tissue

Co-expressed genes (300):
CNNM3, BRD1, TRMT2B, GKAP1, DALRD3, KRABD3, ACAP1, GRIN2C, ANKZF1, ZNF202, FANCE, TRAV8-2, LMTK3, APOBEC3H, SUPT20H, CDK5RAP1, MCF2, LYG1, CAPRIN2, PLCD1, SGF29, JMJD6, RP11-793H13.10, RGS14, APBA3,
SH3GL1P3, NCAPH2, HERPUD2, ZNF45, PRDM8, KLHDC1, PPP1R3F, MPPE1, PARD6A, METTL4, TTC13, ACTR5, ZNF18, NHEJ1, IFT27, ZNF76, TMCO6, TRAV16, ZNF34, TMEM143, SLC29A2, CCDC163, CCDC136, PSME1, PARP6,
ZNF461, LRRC23, AC002985.3, ATP8B2, CACNA2D2, TAB1, ARPC4-TTLL3, SUGP1, VAMP4, DERL1, EIF1, NAALADL1, CTD-2369P2.10, NFRKB, RNF167, FAHD2B, STIMATE-MUSTN1, OPTN, C2CD2L, ILKAP, SPSB4, HACE1, SEMA6C, MUTYH, NRBP1,
USP39, ZNF530, SNX15, COX19, PYROXD2, RMC1, CEACAM21, AQP11, ZNF576, ZNF136, CCDC154, HTRA2, GON4L, TEX264, UNC45B, AUP1, EFNA3, PRMT2, SGSM3, GFAP, DYM, RASGRP2, DHRS12, PRPH, RP5-874C20.8,
RP11-497J7.2, PRIMPOL, NAA80, PABPN1L, EPO, INMT-MINDY4, RP11-730G20.2, TMEM234, TDRD3, SPMIP6, TH, ZFP69, GSTK1, HELQ, RP11-296A16.1, RP11-578F21.6, MEI1, SUN2, ATG16L1, INTS14, RPS16, MAU2, S100A6, NPHP4, AMPD1,
LRRC56, B4GALNT4, RPL28, WASHC3, DEFB124, RP11-146E13.5, IGHV5-51, IGLV8-61, RASGEF1C, TTLL11, HCN2, TJAP1, PCGF1, ANKRD23, CIDECP1, ARMC7, MYL2, GRIK5, FRMPD4, KRI1, ATRIP, MIER1, S100A9, ASIP, RNF25,
PACRGL, RP11-762I7.5, SPIN2A, ZNF225, UBR2, PFN4, THYN1, CACNB3, ZNF143, ANKS1B, SLC26A11, PGC, HAUS8, SLN, RNF41, POLB, THOC5, TSNARE1, KAT2B, EIF2D, MAT2B, PLA2G4B, SYN1, AZIN2, MATK,
SPAG4, TTC39B, STX4, GNB3, FGD3, LGALS12, SLC4A1AP, DRC10, ZNF833P, ZFYVE28, PSD, PMF1-BGLAP, TRA2A, ZBP1, FGF16, RANGAP1, XAB2, CHURC1-FNTB, CFAP46, TSEN54, CDC42BPG, ARHGAP9, ZAP70, CASC3, SEMA4F,
TOE1, CUTC, SLC25A12, PTPRN, RNPEPL1, DIP2A, TMEM59, AUTS2, TRMT61B, TOR1AIP1, N4BP2L1, CLK1, DMAP1, FAIM2, PCYT1B, GLYATL2, SPA17, TBC1D7, NFX1, MKX, VWA2, KCNQ4, CLASRP, ZNF517, PDE6B,
RABEPK, NAE1, ING4, RNF112, ATP5MF-PTCD1, ZNF653, FZR1, USP28, ZNF767P, RASAL3, HYLS1, MED24, SLAMF6, RP11-343C2.11, TGFB1, MISO1, TOP3B, TNNT2, SRCAP, DLGAP3, POLM, RBM34, VASP, NDEL1, LA16C-60H5.7,
TFAP2E, ZFP37, CCDC69, BST2, COG2, TRAF3IP2, IFFO1, WDR83, IRAK4, TBX21, ANKAR, IRGM, ZNF234, NSMCE2, TSSK3, LIX1L, UBA7, USP20, FBXL16, ELMOD3, BAIAP3, NLRP1, TOR2A, LDB1, NPTXR,
ARHGAP33, LOC102724594, SMAD7, ZBTB17, INTS4, MAP7D1, EVL, TARBP2, PPP2R2B, RUNX3, NPM2, TRGV10, LPCAT4, DNAAF11, SLC35A1, CNGB1, TMEM255A, CBLB, INTS9, PDRG1, SPOCK2, TSLIG2, LRSAM1, AMPH, SAMD3
